proteasome-associated autoinflammatory syndrome 6
Homo sapiens, GenCC gene-disease validity submissions

Identifier: MONDO:0968983

Genes (1):
- PSMB9 (proteasome 20S subunit beta 9): strong (autosomal dominant, PanelApp Australia) PMID:26524591 PMID:34819510
